18593982-DownregulatedGeneList
Homo sapiens, Harmonizome dataset GeneSigDB Published Gene Signatures

Study: PMID:18593982
Link: http://genesigdb.org/genesigdb/signaturedetail.jsp?signatureId=18593982-DownregulatedGeneList
Set type: PubMedID
Association: gene-PubMedID associations by PubMedID of publication reporting gene signature
Measurement: association by data aggregation

Genes (7):
CASP4, DTX3L, DNER, THBS2, CDKN2A, CASP8, THBS1
